Organism: Homo sapiens
Source: Enrichr library Rare Diseases AutoRIF Gene Lists
Set type: genes associated with a disease
Resource: https://amp.pharm.mssm.edu/geneshot/

Genes (50):
STIM1, PTS, FUS, KCNJ11, HNF1A, DIRAS3, PAX4, EGFR, ADRA1D, RHD, ACTG2, GCK, ZFP57, BAD, LARS1, TP63, POLE, LUM, HPSE2, CHRM3, ESPN, ABCC8, ADRA1B, VASP, BCR,
AIDA, MAF, AFP, TANK, FRY, NOG, LRIG2, ADRA1A, PKHD1, IGF2R, MYH11, MYOCD, ZIC3, LBP, REN, ACTA2, LSS, UBR1, PKD2, BMPR1B, CPD, HNF1B, SALL1, GSR, ANG

Gene set: Prune belly syndrome
